Organism: Homo sapiens
Source: Gene Ontology annotations
Aspect: molecular function
Evidence codes: IDA direct assay; IEA electronic annotation; ISS sequence or structural similarity

Genes annotated directly (4):
- STX1B (syntaxin 1B): enables, ISS (occurs in chromaffin cell); ISS (occurs in hippocampal neuron); IEA
- YKT6 (YKT6 vesicular SNARE protein): enables, IDA PMID:9211930
- TPRG1L (tumor protein p63 regulated 1 like): enables, IEA
- STXBP1 (syntaxin binding protein 1): enables, ISS (occurs in chromaffin cell)

GO term: vesicle docking activity
The binding activity of a protein that directly mediates the stable attachment of a transport vesicle to a target membrane, bringing the two membranes into close apposition.
Identifier: GO:0160321
Parent terms: is a membrane-membrane adaptor activity
